# Mosaic Variegated Aneuploidy Syndrome

Organism: Homo sapiens
Source: Harmonizome dataset DisGeNET Gene-Disease Associations
Set type: disease
Association: gene-disease associations curated from genetic association studies
Measurement: genetic association by data aggregation from genome-wide association and other genetic association studies

Mosaic variegated aneuploidy (MVA) syndrome is a chromosomal anomaly characterized by multiple mosaic aneuploidies that leads to a variety of phenotypic abnormalities and cancer predisposition. (Orphanet Rare Disease Ontology, Orphanet_1052)

Genes (9):
APC BUB1 BUB1B BUB3 CD19 CEP57 CNTN3 PAK6 TRIP13

Link: https://www.disgenet.org/browser/0/1/0/C1850343
